forelimb bud presumptive apical ectodermal ridge
Mus musculus, Alliance of Genome Resources curated wild-type expression

Identifier: EMAPA:32776
Parent terms: part of forelimb bud ectoderm
Aspect: anatomical structure

Genes expressed here (47):
- Zfp326 (zinc finger protein 326): (TS15, RNA in situ) PMID:20059953
- Igfbp2 (insulin-like growth factor binding protein 2): (TS15, RNA in situ) PMID:9685224
- Bmp2 (bone morphogenetic protein 2): (TS15, RNA in situ) PMID:19393343
- Tead3 (TEA domain family member 3): (TS15, RNA in situ) PMID:20059953
- Bhlha9 (basic helix-loop-helix family, member a9): (TS15, RNA in situ) PMID:20059953
- Dlx2 (distal-less homeobox 2): (TS15, RNA in situ) PMID:8098616; (TS15, RNA in situ) PMID:20059953
- Kremen1 (kringle containing transmembrane protein 1): (TS15, RNA in situ) PMID:11267660
- Sp8 (trans-acting transcription factor 8): (TS15, RNA in situ) PMID:20059953
- Isl2 (insulin related protein 2 (islet 2)): (TS15, RNA in situ) PMID:20059953
- Unc5b (unc-5 netrin receptor B): (TS15, RNA in situ) PMID:12351186
- Id3 (inhibitor of DNA binding 3): (TS15, RNA in situ) PMID:20059953
- Fgf8 (fibroblast growth factor 8): (TS15, RNA in situ) PMID:12175489; (TS15, RNA in situ) PMID:16207730; 2 more
- Ell2 (elongation factor for RNA polymerase II 2): (TS15, RNA in situ) PMID:20059953
- Dlx6 (distal-less homeobox 6): (TS15, RNA in situ) PMID:20059953
- Egfr (epidermal growth factor receptor): (TS15, RNA in situ) PMID:15533812
- Tle5 (TLE family member 5, transcriptional modulator): (TS15, RNA in situ) PMID:20059953
- Cdh2 (cadherin 2): (TS15, RNA in situ) PMID:7750650
- Mir214 (microRNA 214): (TS15, RNA in situ) PMID:19818710
- Pcsk5 (proprotein convertase subtilisin/kexin type 5): (TS15, RNA in situ) PMID:8698813
- Btg1 (BTG anti-proliferation factor 1): (TS15, RNA in situ) PMID:20059953
- Gja1 (gap junction protein, alpha 1): (TS15, RNA in situ) PMID:9438343
- Meis1 (Meis homeobox 1): (TS15, RNA in situ) PMID:20059953
- Dkk1 (dickkopf WNT signaling pathway inhibitor 1): (TS15, RNA in situ) PMID:15242796
- Igfbp5 (insulin-like growth factor binding protein 5): (TS15, RNA in situ) PMID:9685224
- Sp6 (trans-acting transcription factor 6): (TS15, RNA in situ) PMID:20059953
- Trp63 (transformation related protein 63): (TS15, RNA in situ) PMID:20059953
- Lsr (lipolysis stimulated lipoprotein receptor): (TS15, RNA in situ) PMID:20059953
- Tcf7 (transcription factor 7, T cell specific): (TS15, RNA in situ) PMID:20059953
- Trp53 (transformation related protein 53): (TS15, RNA in situ) PMID:20059953
- Zim1 (zinc finger, imprinted 1): (TS15, RNA in situ) PMID:10196374; (TS15, RNA in situ) PMID:20059953
- Atf7ip (activating transcription factor 7 interacting protein): (TS15, RNA in situ) PMID:20059953
- Dlx3 (distal-less homeobox 3): (TS15, RNA in situ) PMID:20059953
- Tceal8 (transcription elongation factor A (SII)-like 8): (TS15, RNA in situ) PMID:20059953
- Krt36 (keratin 36): (TS15, immunohistochemistry) PMID:10571739
- Msx2 (msh homeobox 2): (TS15, RNA in situ) PMID:20059953
- Ctnnb1 (catenin beta 1): (TS15, RNA in situ) PMID:20059953
- Irf6 (interferon regulatory factor 6): (TS15, RNA in situ) PMID:20059953
- Wnt5a (WNT family member 5A): (TS15, RNA in situ) PMID:8275860
- Spry1 (sprouty RTK signaling antagonist 1): (TS15, RNA in situ) PMID:20059953
- Tle2 (transducin-like enhancer of split 2): (TS15, RNA in situ) PMID:20059953
- Mbd2 (methyl-CpG binding domain protein 2): (TS15, RNA in situ) PMID:20059953
- Cirsr (corepressor of RBPJ and splicing regulator): (TS15, RNA in situ) PMID:20059953
- Mycl (Mycl proto-oncogene, bHLH transcription factor): (TS15, RNA in situ) PMID:20059953
- Pdlim1 (PDZ and LIM domain 1 (elfin)): (TS15, RNA in situ) PMID:20059953
- Dlx5 (distal-less homeobox 5): (TS15, RNA in situ) PMID:21930923; (TS15, RNA in situ) PMID:20059953
- Dlx4 (distal-less homeobox 4): (TS15, RNA in situ) PMID:20059953
- Tle4 (transducin-like enhancer of split 4): (TS15, RNA in situ) PMID:20059953
